regulation of lipid localization
Sus scrofa, Gene Ontology annotations

Any process that modulates the frequency, rate or extent of lipid localization.

Identifier: GO:1905952
Synonyms: regulation of lipid localisation
Parent terms: is a regulation of localization
Regulates: regulates lipid localization
Child terms with annotated genes: regulation of lipid transport (76); negative regulation of lipid localization (22); positive regulation of lipid localization (57)
Aspect: biological process
Evidence codes: IEA electronic annotation

Genes annotated directly (1):
- PPARG (peroxisome proliferator activated receptor gamma): involved in, IEA

Further genes annotated to more specific terms (87):
ABCA1 ABCA12 ABCA13 ABCA2 ABCA3 ABCA5 ABCA8 ABCG4 ACACB ACSL5 ADIPOQ ANGPTL3 ANGPTL4 APOA1 APOA4 APOB APOC3 APOE ARV1 AVPR1B C1QTNF1 C3 CDC50A CES1 CRH
CRHR1 CRY1 CRY2 EEPD1 EGF EPRS1 FASLG FIS1 GAL GALR1 GHRL GPS2 HILPDA IKBKE IL1B IL6 IRS2 ITGAV ITGB3 KCNK9 LDLRAP1 LIPG LPCAT3 LPL MAPK3
MIF MPO MSR1 NAXE NKX3-1 NMB NR1H2 NR1H3 NUS1 PCSK9 PITPNM2 PLA2G10 PLA2R1 PLIN2 PLIN3 PLIN5 PON1 PPARA PRELID1 REPIN1 SAR1B SCARB1 SHH SPP1 SREBF2
SURF4 SYK THBS1 TMEM97 TNF TNFRSF11A TNFSF11 TP53 TREM2 TRPV4 TTC39B TTC39D
